Organism: Homo sapiens
Source: Rat Genome Database disease ontology annotations
Evidence codes: EXP inferred from experiment; IAGP association of genotype and phenotype; IMP mutant phenotype; ISO sequence orthology; ISS sequence or structural similarity

Genes annotated directly (13):
- SCN1A (sodium voltage-gated channel alpha subunit 1): IAGP from ClinVar PMID:25741868
- FGFR2 (fibroblast growth factor receptor 2): IAGP from ClinVar PMID:10067911
- CEBPB (CCAAT enhancer binding protein beta): ISS from MouseDO
- TBX1 (T-box transcription factor 1): ISO PMID:25209980
- OTOA (otoancorin): IAGP from ClinVar PMID:28492532
- PEX1 (peroxisomal biogenesis factor 1): IAGP from ClinVar PMID:10447258
- CBFB (core-binding factor subunit beta): ISS from MouseDO
- TRIO (trio Rho guanine nucleotide exchange factor): IAGP from ClinVar PMID:25741868
- PCNT (pericentrin): IAGP from ClinVar PMID:25741868
- SETBP1 (SET binding protein 1): IAGP from ClinVar PMID:25741868
- RUNX2 (RUNX family transcription factor 2): EXP from CTD PMID:14688224; IAGP from ClinVar; IAGP from OMIM; 12 more | treatment, IMP PMID:29357927
- NBAS (NBAS subunit of NRZ tethering complex): IAGP from ClinVar PMID:24033266
- MAGEL2 (MAGE family member L2): IAGP from ClinVar PMID:25473036

Genes annotated directly: IAGP from ClinVar (5):
KANSL1, PTCH1, RECQL4, THOC2, ZBTB20

Further genes annotated to more specific terms (3):
VAC14, MSX2, FIG4

Disease: cleidocranial dysplasia
An osteochondrodysplasia that has material basis in mutations in the RUNX2 gene which results in undeveloped or absent located in clavicle along with delayed closing of fontanels in the located in skull.
Identifier: DOID:13994
Synonyms: CCD; CLCD1; cleidocranial digital dysostoses; cleidocranial digital dysostosis; cleidocranial dysostoses; cleidocranial dysostosis
Parent terms: is a autosomal dominant disease; is a osteochondrodysplasia; is a Craniofacial Abnormalities
Child terms with annotated genes: Yunis-Varon syndrome (2); Parietal Foramina with Cleidocranial Dysplasia (1)
